GO term: positive regulation of neuron differentiation
Species: Xenopus tropicalis
Database: Gene Ontology annotations
Description: Any process that activates or increases the frequency, rate or extent of neuron differentiation.
Identifier: GO:0045666
Synonyms: up regulation of neuron differentiation; up-regulation of neuron differentiation; upregulation of neuron differentiation
Parent terms: is a positive regulation of cell differentiation; is a regulation of neuron differentiation
Regulates: positively regulates neuron differentiation
Aspect: biological process
Evidence codes: IBA biological aspect of ancestor; IEA electronic annotation; ISS sequence or structural similarity

Genes annotated directly (8):
- brinp1 (bone morphogenetic protein/retinoic acid inducible neural-specific 1): acts upstream of or within, IEA
- brinp2 (BMP/retinoic acid inducible neural specific 2): acts upstream of or within, IEA
- brinp3 (bone morphogenetic protein/retinoic acid inducible neural-specific 3): acts upstream of or within, IEA
- gdpd5 (glycerophosphodiester phosphodiesterase domain containing 5): involved in, IBA
- impact (impact RWD domain protein): acts upstream of or within, ISS
- irx2 (iroquois homeobox 2): acts upstream of or within, ISS
- irx3 (iroquois homeobox 3): acts upstream of or within, ISS
- zc4h2 (zinc finger, C4H2 domain containing): acts upstream of or within, IEA | involved in, IBA
